Endothelial cell, Germ
Homo sapiens, CellMarker 2.0

Cell Ontology: CL:0000115
Tissue: Germ
Condition: normal

Marker genes (5):
- CD34 (CD34 molecule): company (PMID )
- ENG (endoglin): company (PMID )
- PECAM1 (platelet and endothelial cell adhesion molecule 1): reported as CD31; company (PMID )
- SELE (selectin E): reported as CD62E; company (PMID )
- VCAM1 (vascular cell adhesion molecule 1): reported as CD106; company (PMID )
